Compound: A-485
Species: Homo sapiens
Database: Probes & Drugs

Targets (8):
- CREBBP (CREB binding lysine acetyltransferase): cellular pActivity 6.85
- GABRA1 (gamma-aminobutyric acid type A receptor subunit alpha1): biochemical pActivity 5.96
- EP300 (EP300 lysine acetyltransferase): inhibitor; biochemical pActivity 7.92; cellular pActivity 7.52
- PLK3 (polo like kinase 3): biochemical pActivity 5.57
- TMEM97 (transmembrane protein 97): biochemical pActivity 5.28
- HTR2B (5-hydroxytryptamine receptor 2B): biochemical pActivity 5.89
- SLC6A3 (solute carrier family 6 member 3): biochemical pActivity 5.74
- SLC6A4 (solute carrier family 6 member 4): biochemical pActivity 6.65
